Organism: Homo sapiens
Source: Enrichr library Rummagene signatures
Set type: gene sets mined from supplementary tables of open-access papers
Resource: https://rummagene.com/

Labelled up (40):
- ABCC9 (ATP binding cassette subfamily C member 9)
- ADAMTS1 (ADAM metallopeptidase with thrombospondin type 1 motif 1)
- APCDD1 (APC down-regulated 1)
- CD68 (CD68 molecule)
- CERS6 (ceramide synthase 6)
- CORIN (corin, serine peptidase)
- CPM (carboxypeptidase M)
- CRISPLD2 (cysteine rich secretory protein LCCL domain containing 2)
- DKK1 (dickkopf Wnt signaling pathway inhibitor 1)
- DPT (dermatopontin)
- EFEMP1 (EGF-like fibulin extracellular matrix protein 1)
- FBXO32 (F-box protein 32)
- FKBP5 (FKBP prolyl isomerase 5)
- GPRC5B (G protein-coupled receptor class C group 5 member B)
- GRIA1 (glutamate ionotropic receptor AMPA type subunit 1)
- HAND2 (heart and neural crest derivatives expressed 2)
- IMPA2 (inositol monophosphatase 2)
- INSR (insulin receptor)
- IRS2 (insulin receptor substrate 2)
- LPAR1 (lysophosphatidic acid receptor 1)
- MAOB (monoamine oxidase B)
- MATN2 (matrilin 2)
- MEDAG (mesenteric estrogen dependent adipogenesis)
- MYOCD (myocardin)
- NFIL3 (nuclear factor, interleukin 3 regulated)
- NLGN4X (neuroligin 4 X-linked)
- NLGN4Y (neuroligin 4 Y-linked)
- PLXNC1 (plexin C1)
- PMP22 (peripheral myelin protein 22)
- PRUNE2 (prune homolog 2 with BCH domain)
- PWWP3B (PWWP domain containing 3B)
- RORB (RAR related orphan receptor B)
- SESTD1 (SEC14 and spectrin domain containing 1)
- SLC7A8 (solute carrier family 7 member 8)
- SOD2 (superoxide dismutase 2)
- STMN2 (stathmin 2)
- THSD7A (thrombospondin type 1 domain containing 7A)
- ULK4 (unc-51 like kinase 4)
- UST (uronyl 2-sulfotransferase)
- ZBTB16 (zinc finger and BTB domain containing 16)

Set: PMC7299312-pgen.1008601.s013.xlsx-Endo IV UP All treatments-Unnamed 8
Study: PMC7299312
